toxin transport (GO:1901998)
Homo sapiens, miEAA, GO Annotations indirect mature

microRNAs (181):
hsa-let-7b-5p hsa-miR-103a-3p hsa-miR-122-5p hsa-miR-1226-3p hsa-miR-1233-5p hsa-miR-124-3p hsa-miR-1264 hsa-miR-1272 hsa-miR-1273h-5p hsa-miR-1277-5p hsa-miR-1288-5p hsa-miR-1304-3p hsa-miR-1307-3p hsa-miR-130b-5p hsa-miR-1321 hsa-miR-1322 hsa-miR-147a hsa-miR-148b-3p hsa-miR-149-3p hsa-miR-155-5p hsa-miR-15a-5p hsa-miR-15b-5p hsa-miR-16-5p hsa-miR-1827 hsa-miR-186-5p
hsa-miR-192-5p hsa-miR-195-5p hsa-miR-196a-5p hsa-miR-197-3p hsa-miR-204-5p hsa-miR-215-5p hsa-miR-2276-5p hsa-miR-23a-5p hsa-miR-23b-5p hsa-miR-24-3p hsa-miR-26b-5p hsa-miR-3065-5p hsa-miR-30b-3p hsa-miR-30c-1-3p hsa-miR-30c-2-3p hsa-miR-3122 hsa-miR-3136-5p hsa-miR-32-5p hsa-miR-335-5p hsa-miR-342-3p hsa-miR-3529-3p hsa-miR-3613-3p hsa-miR-3689a-3p hsa-miR-3689b-3p hsa-miR-3689c
hsa-miR-377-3p hsa-miR-383-3p hsa-miR-3909 hsa-miR-3913-5p hsa-miR-3929 hsa-miR-3940-5p hsa-miR-3941 hsa-miR-412-3p hsa-miR-4275 hsa-miR-4284 hsa-miR-4287 hsa-miR-4291 hsa-miR-4330 hsa-miR-4439 hsa-miR-4445-3p hsa-miR-4469 hsa-miR-4478 hsa-miR-448 hsa-miR-4494 hsa-miR-449a hsa-miR-4507 hsa-miR-450a-1-3p hsa-miR-4513 hsa-miR-451a hsa-miR-452-3p
hsa-miR-4534 hsa-miR-4638-5p hsa-miR-4639-3p hsa-miR-4649-3p hsa-miR-4653-3p hsa-miR-466 hsa-miR-4672 hsa-miR-4678 hsa-miR-4685-3p hsa-miR-4687-5p hsa-miR-4713-5p hsa-miR-4722-5p hsa-miR-4724-3p hsa-miR-4728-5p hsa-miR-4733-3p hsa-miR-4739 hsa-miR-4753-3p hsa-miR-4756-5p hsa-miR-4757-5p hsa-miR-4760-5p hsa-miR-4768-3p hsa-miR-4768-5p hsa-miR-4772-3p hsa-miR-484 hsa-miR-499b-5p
hsa-miR-515-5p hsa-miR-5190 hsa-miR-519d-5p hsa-miR-519e-5p hsa-miR-545-3p hsa-miR-548al hsa-miR-548p hsa-miR-5571-5p hsa-miR-5692a hsa-miR-5694 hsa-miR-5695 hsa-miR-5702 hsa-miR-627-5p hsa-miR-629-3p hsa-miR-642a-5p hsa-miR-6513-5p hsa-miR-6514-5p hsa-miR-6515-3p hsa-miR-655-3p hsa-miR-665 hsa-miR-6731-5p hsa-miR-6741-3p hsa-miR-6744-3p hsa-miR-6747-3p hsa-miR-6749-3p
hsa-miR-6752-3p hsa-miR-6753-5p hsa-miR-6754-3p hsa-miR-6768-5p hsa-miR-6778-3p hsa-miR-6778-5p hsa-miR-6779-5p hsa-miR-6780a-5p hsa-miR-6785-5p hsa-miR-6788-5p hsa-miR-6791-3p hsa-miR-6793-3p hsa-miR-6799-5p hsa-miR-6801-3p hsa-miR-6808-5p hsa-miR-6809-3p hsa-miR-6810-3p hsa-miR-6817-3p hsa-miR-6829-3p hsa-miR-6830-3p hsa-miR-6833-3p hsa-miR-6836-3p hsa-miR-6837-3p hsa-miR-6839-3p hsa-miR-6852-3p
hsa-miR-6855-3p hsa-miR-6856-3p hsa-miR-6857-3p hsa-miR-6867-3p hsa-miR-6873-3p hsa-miR-6878-3p hsa-miR-6878-5p hsa-miR-6883-5p hsa-miR-6890-3p hsa-miR-6892-3p hsa-miR-6893-5p hsa-miR-7106-5p hsa-miR-7110-3p hsa-miR-7113-3p hsa-miR-7160-5p hsa-miR-7161-3p hsa-miR-8061 hsa-miR-8081 hsa-miR-8082 hsa-miR-8085 hsa-miR-8485 hsa-miR-877-3p hsa-miR-887-5p hsa-miR-888-3p hsa-miR-889-3p
hsa-miR-9-5p hsa-miR-92a-3p hsa-miR-92b-3p hsa-miR-937-5p hsa-miR-940 hsa-miR-943
